GO term: regulation of metaphase plate congression
Species: Drosophila melanogaster
Database: Gene Ontology annotations
Description: Any process that modulates the rate, frequency, or extent of metaphase plate congression, the alignment of chromosomes at the metaphase plate, a plane halfway between the poles of the spindle.
Identifier: GO:0090235
Synonyms: regulation of chromosome congression
Parent terms: is a regulation of localization
Regulates: regulates metaphase chromosome alignment
Aspect: biological process
Evidence codes: IMP mutant phenotype

Genes annotated directly (2):
- east (enhanced adult sensory threshold): involved in, IMP PMID:12665554
- Mgtor (Megator): involved in, IMP PMID:19273613
